Organism: Homo sapiens
Source: Harmonizome dataset HMDB Metabolites of Enzymes
Set type: metabolite
Association: protein-metabolite associations by manual literature curation
Measurement: association by literature curation

Genes (34):
- PNPLA4 (patatin like domain 4, phospholipase and triacylglycerol lipase)
- CEL (carboxyl ester lipase)
- LIPF (lipase F, gastric type)
- MOGAT3 (monoacylglycerol O-acyltransferase 3)
- MTTP (microsomal triglyceride transfer protein)
- MGLL (monoglyceride lipase)
- MOGAT1 (monoacylglycerol O-acyltransferase 1)
- LIPA (lipase A, lysosomal acid type)
- LIPE (lipase E, hormone sensitive type)
- PNLIPRP1 (pancreatic lipase related protein 1)
- APOA1 (apolipoprotein A1)
- PNLIPRP2 (pancreatic lipase related protein 2 (gene/pseudogene))
- DGAT2 (diacylglycerol O-acyltransferase 2)
- APOA4 (apolipoprotein A4)
- DGAT1 (diacylglycerol O-acyltransferase 1)
- APOB (apolipoprotein B)
- LIPC (lipase C, hepatic type)
- APOE (apolipoprotein E)
- LPL (lipoprotein lipase)
- CPT1A (carnitine palmitoyltransferase 1A)
- CPT1B (carnitine palmitoyltransferase 1B)
- PLB1 (phospholipase B1)
- LIPG (lipase G, endothelial type)
- SLC27A1 (solute carrier family 27 member 1)
- CD36 (CD36 molecule (CD36 blood group))
- APOA5 (apolipoprotein A5)
- PNLIP (pancreatic lipase)
- P4HB (prolyl 4-hydroxylase subunit beta)
- APOC3 (apolipoprotein C3)
- CES1 (carboxylesterase 1)
- CETP (cholesteryl ester transfer protein)
- CPT2 (carnitine palmitoyltransferase 2)
- MOGAT2 (monoacylglycerol O-acyltransferase 2)
- PNPLA3 (patatin like domain 3, 1-acylglycerol-3-phosphate O-acyltransferase)

Set: TG(20:1(11Z)/22:2(13Z,16Z)/22:5(4Z,7Z,10Z,13Z,16Z))
Link: http://www.hmdb.ca/metabolites/HMDB50691
